Gene set: asymmetric protein localization involved in cell fate determination (GO:0045167)
Species: Caenorhabditis elegans
Database: WormEnrichr library GO Biological Process 2018
Set type: genes annotated to a Gene Ontology biological process

Genes (20):
- ect-2 (Protein ECT2)
- eel-1 (HECT-type E3 ubiquitin transferase)
- ham-1 (Stork-head box protein ham-1)
- lin-17 (Frizzled-4)
- lin-18 (Inactive tyrosine-protein kinase RYK)
- lit-1 (Serine/threonine kinase NLK)
- mbk-2 (Dual specificity tyrosine-phosphorylation-regulated kinase mbk-2)
- mes-1 (Protein mes-1)
- mom-1 (Protein-serine O-palmitoleoyltransferase porcupine)
- mom-2 (Protein mom-2)
- mom-4 (Mitogen-activated protein kinase kinase kinase mom-4)
- nmy-2 (Myosin-11)
- oma-1 (CCCH-type zinc finger protein oma-1)
- par-1 (Serine/threonine-protein kinase par-1)
- par-2 (RING-type domain-containing protein)
- par-4 (Serine/threonine-protein kinase par-4)
- par-5 (14-3-3 domain-containing protein;14-3-3-like protein 1)
- rga-3 (Rho-GAP domain-containing protein)
- rga-4 (Rho-GAP domain-containing protein)
- wrm-1 (Armadillo repeat-containing protein wrm-1)
